Frontotemporal Dementia With Motor Neuron Disease
Homo sapiens, Enrichr library DisGeNET

Set type: genes associated with a disease
Resource: https://www.disgenet.org

Genes (11):
CHCHD10, TBK1, SOD1, TARDBP, SQSTM1, VCP, UBQLN2, SIGMAR1, C9orf72, IGFALS, FUS
